# mitochondrial large ribosomal subunit assembly

Organism: Danio rerio
Source: Gene Ontology annotations
Aspect: biological process
Evidence codes: IBA biological aspect of ancestor; IEA electronic annotation

The aggregation, arrangement and bonding together of a set of components to form a mitochondrial large ribosomal subunit.

Genes annotated directly (4):
- mrm2 (mitochondrial rRNA methyltransferase 2): involved in, IEA
- gtpbp10 (GTP binding protein 10): involved in, IEA
- malsu1 (mitochondrial assembly of ribosomal large subunit 1): involved in, IBA
- mtg1 (mitochondrial ribosome-associated GTPase 1): involved in, IBA

Identifier: GO:1902775
Synonyms: mitochondrial large ribosomal subunit formation
Parent terms: is a ribosomal large subunit assembly; part of mitochondrial ribosome assembly
